Organism: Candida tropicalis MYA-3404
Source: Gene Ontology annotations
Aspect: biological process
Evidence codes: IEA electronic annotation

Genes annotated directly (2):
- CTRG_02249 (NADH/NAD(+) kinase): acts upstream of or within, IEA
- POS5 (NADH kinase): acts upstream of or within, IEA

Further genes annotated to more specific terms (5):
CTRG_01044, CTRG_01244, CTRG_03162, CTRG_03983, NPT1

GO term: NAD+ metabolic process
The chemical reactions and pathways involving nicotinamide adenine dinucleotide (NAD+), a coenzyme that interconverts with its reduced form, NADH, in many redox and catabolic reactions.
Identifier: GO:0019674
Synonyms: NAD (oxidized) metabolic process; NAD (oxidized) metabolism; NAD metabolic process; NAD metabolism; nicotinamide adenine dinucleotide metabolic process; nicotinamide adenine dinucleotide metabolism
Parent terms: is a purine nucleotide metabolic process; is a nicotinamide nucleotide metabolic process
Child terms with annotated genes: NADP+ biosynthetic process (2); NAD+ biosynthetic process (5)
